Transcription factor: FOXJ2 (forkhead box J2)
Species: Homo sapiens
Database: ChEA3 tissue library, innate immunity
Content: genes co-expressed with the factor in samples of this tissue

Co-expressed genes (300):
SUFU, PACS1, IKZF4, WIPF1, RFXAP, KIAA1671, MINK1, FOXN3, CD1B, SULF2, STIM2, PITPNM1, HOMER2, BLTP2, DIAPH1, MAN2A2, SLX4, CD1E, HACD2, TTC7A, ANKRD13A, RAB5B, GRK3, ADAMTSL4, MOCOS,
RRP1B, CSF2RB, TIFAB, CABIN1, SPINT2, CREBL2, MMP25, NUDT19P3, SSH3, KDM2A, SLC25A30, ITPRIPL1, NPR1, AUH, SLC9A5, CCDC88B, DPP9, AFF1, TRPV1, SPG11, PARP4, CD74, AP2A1, IL13RA1, CXCR2P1,
WDFY4, PALLD, PDPK1, FGL2, ALOX15, SF3A1, CD1A, ESPNL, TMEM45B, TACSTD2, SPN, ACTN4, H6PD, MCM3AP, TAPT1, SLC12A9, MAN1C1, HPS5, ARPIN, BICD2, NATD1, LDB1, POU5F1P3, SLC27A3, NEK9,
CTNNAL1, RBMS2, KCNK6, WNT5B, FZD2, ADCY7, CAMK1D, DUOXA2, MARCHF8, PPM1F, KDM2B, ZDHHC18, MID2, FLOT2, CISH, NET1, ZNF217, VCL, FFAR4, SPINT1, ADAM12, ARL6IP5, GUCA1A, MNT, MRTFA,
AKAP5, PRKD3, MAPK1, LRRFIP1, GASK1A, FOXQ1, VASH1, RAB11FIP1, NSD1, C3orf18, MARF1, C1orf115, RBPJ, MFSD6, SEPHS1, UNC119, KLF8, PIGZ, SUOX, FURIN, CDR2L, UBN1, PRAG1, AGPAT1, CBL,
STAT6, REPIN1, GNAQ, GPD1L, MAP3K14, PTPRO, WDR82, APOL4, TRABD2A, ATP10D, YY1, ZER1, PYGO2, ITIH6, RETREG2, AHCYL2, CLEC16A, HNRNPUL2, PPM1L, SHPK, TXNIP, WDTC1, GALNT18, PPP1R9B, DUOX2,
CLDN1, TRAK1, TAL1, KCTD17, PALD1, SYNJ1, HLA-DPA1, GNAI2, CTDSP2, ZNF516, AL513122.2, CSNK1G2, RAD50, CPOX, MLLT10, GIT1, ARHGEF17, TBL1X, CYP4Z1, GPT, CAMTA2, RP11-136C24.3, PIGCP1, HRH4, EIF2AK4,
RAP1GAP, ANO9, ZBTB7B, DUOX1, ROGDI, TRIM8, AQP3, FCER2, SEC14L1, HR, QPRT, NAA40, CBX6, RNF38, RAB15, CLEC10A, TRIM10, MYO1C, HTT, MIR1199, DUOXA1, XKR3, RUFY4, ZNF362, HIPK1,
CTLA4, AHR, CCL22, EIF2AK1, MTMR12, WNK1, FCHO1, PCBP1, CEP120, RAPGEF1, KIF2A, CCNY, MYO18A, LY75, ZDHHC7, C10orf105, USP20, ZBED10P, LMBR1L, RASSF2, IQSEC2, TRAPPC10, STARD7, RHO, CTTNBP2,
CHAD, ZNF609, CERK, TADA2B, PAK2, SPOPL, FBXL14, SELPLG, PELI3, CLIC2, LSR, KDM1B, ATXN7, EMB, EEF2K, EVL, FAR1, CMTM6, CCDC6, ATXN7L3, TMEM102, RASSF7, XPO7, MTMR10, APAF1,
YPEL5, NIPAL1, DENND1B, RP5-850E9.3, SLC35F3, XPO6, FGD2, FKBP1B, ATXN1, ACTR2, PAK1, AHNAK, ARHGAP1, MICAL1, NT5DC4, ZNF592, KLF11, ZFAND5, ZNF641, RBL2, TGFBR2, BICRAL, NFIL3, MAML1, FOXE3,
SLC44A1, PPP1R14A, AP2M1, GDPD5, ATP11A, INPP5D, TBC1D13, LYPD3, LCP1, SOS2, CMIP, SREBF2, EPS8L2, MED14, ASAP1, ZC3H7B, GPR20, PFKL, TMEM131, RAB11FIP4, EHHADH, VDR, ARHGEF18, FCER1A, SIPA1L3
